DGIdb Drug Targets 2026
Organism: Homo sapiens
Source: Harmonizome
Sets of proteins targeted by drugs by data aggregation

[125I]CXCL16 (HUMAN): CXCR6
ABBV-3373: TNF, NR3C1
DESVENLAFAXINE FUMARATE: SLC6A4, SLC6A2
DENUFOSOL: P2RY2, P2RY4
S20928: MTNR1A, MTNR1B
S312: DHODH
SIGVOTATUG VEDOTIN: ITGB6
REACTIVE BLUE-2: P2RY13, P2RY11, P2RY6, P2RY2
POLYTHIAZIDE: SLC12A3
ALSTERPAULLONE 2-CYANOETHYL: GSK3B, CDK1
TYRPHOSTIN AG 1295: FLT3
COMPOUND 8F [PMID: 20615702]: HCAR2
CT-011: PDCD1
CDK2 INHIBITOR III: CDK1, CDK2
TENECTEPLASE: PLG, MPO, PLAT
BIM 23454: SSTR4, SSTR1, SSTR3, SSTR5, SSTR2
OXYCODONE HYDROCHLORIDE: OPRM1
PRUCALOPRIDE SUCCINATE: HTR4
COMPOUND 2 [PMID: 21939274]: GPR119
L-366,682: OXTR
Α-CONOTOXIN PNIA: CHRNA5, CHRNA3
BMS-986104 DERIVATIVE 24: S1PR1
ICI 169369: HTR6
DECYL DIHYDROGEN PHOSPHATE: LPAR2
AMELPARIB DIHYDROCHLORIDE DIHYDRATE: PARP1
ACETAMINOPHEN / CAFFEINE / DIHYDROCODEINE: CYP2D6
TELENZEPINE: CYP2C9, CYP2C19, CYP2D6, EHMT2, CYP3A4
COMPOUND (R)-10H [PMID: 22490048]: MCHR1
AZIMILIDE: CALCA
  An imidazolidine-2,4-dione that has formula C23H28ClN5O3. (Chemical Entities of Biological Interest Ontology, CHEBI_34545)
[PRO7]NEUROKININ B: TACR3
